# PMC8210851-Data Sheet 3.xlsx-S5-Table S5 The 1 436 Down-Regulated Genes In The Lungs Of Silicosis Patients

Organism: Homo sapiens
Source: Enrichr library Rummagene signatures
Set type: gene sets mined from supplementary tables of open-access papers
Resource: https://rummagene.com/

Labelled down (1391):
A1BG, AADACL2, AADAT, AARSD1, ABAT, ABCA12, ABCA13, ABCA5, ABCA7, ABCC6, ABCG1, ABCG5, ABHD11, ACAP3, ACBD7, ACCSL, ACOXL, ACSBG1, ACSS2, ACTA1, ACVR1C, ADAMTSL4, ADCYAP1R1, ADGB, ADGRA1,
ADGRF1, ADH7, ADPRS, AGBL2, AGR2, AGRP, AGXT, AHRR, AIFM3, AK1, AK7, AK9, AKAP14, AKAP3, AKAP5, AKR1C1, AKR1C2, AKR1C3, AKR1C4, ALB, ALDH3B1, ALDH3B2, ALLC, ALOX5, ALPG,
ALPI, ALPP, ALX1, AMBP, AMIGO2, AMT, AMY1A, AMY1B, AMY1C, AMY2A, AMY2B, ANK3, ANKDD1B, ANKFN1, ANKK1, ANKMY1, ANKRD13D, ANKRD23, ANKRD45, ANKRD65, ANKRD66, ANKS3, ANKS4B, ANKUB1, ANO9,
AOC2, AP3B2, APOBEC2, APOBEC4, AQP3, AQP5, AQP7, AQP7B, AQP7P3, ARHGAP33, ARHGAP39, ARHGAP40, ARHGEF16, ARHGEF19, ARHGEF2, ARHGEF28, ARHGEF33, ARHGEF38, ARMC2, ARMC3, ARMH1, ARX, ASB14, ASB5, ASCL1,
ASCL5, ASIC3, ASPG, ATAD3A, ATAD3B, ATAD3C, ATG9B, ATP12A, ATP2A1, ATP2C2, ATP6V0A4, AUNIP, AWAT2, AXDND1, B3GALT5, B3GNT5, B3GNT6, B4GALNT3, B9D1, BAIAP3, BBOF1, BBS1, BBS5, BCAS1, BCAT2,
BCKDHA, BCL2L14, BDH1, BEND3, BEST2, BICDL2, BIK, BNIPL, BPHL, BPIFB1, BRSK2, BTG4, BUB1B-PAK6, C8B, CA14, CA8, CABCOCO1, CACFD1, CACNA1B, CACNA1F, CACNB1, CACNB4, CACNG6, CADM2, CALB1,
CAMSAP3, CAPN12, CAPN13, CAPN8, CAPN9, CAPNS2, CAPS2, CAPSL, CARD9, CARMIL3, CASP4, CASP5, CATIP, CATSPERD, CATSPERG, CBLC, CC2D2A, CCDC125, CCDC13, CCDC138, CCDC146, CCDC148, CCDC157, CCDC160, CCDC17,
CCDC170, CCDC175, CCDC180, CCDC181, CCDC187, CCDC188, CCDC190, CCDC191, CCDC24, CCDC30, CCDC33, CCDC39, CCDC40, CCDC57, CCDC60, CCDC74A, CCDC74B, CCDC78, CCDC81, CCDC89, CCER2, CCK, CCL24, CCNO, CCP110,
CCR10, CD101, CD164L2, CD5L, CDAN1, CDC20B, CDC25B, CDCA7L, CDH17, CDH26, CDHR3, CDHR4, CDK20, CDS1, CEACAM1, CEACAM19, CEACAM21, CEACAM5, CEACAM6, CEACAM7, CEL, CELF3, CELSR1, CEP126, CEP162,
CERS4, CES3, CES4A, CETN2, CFAP100, CFAP107, CFAP141, CFAP157, CFAP161, CFAP184, CFAP206, CFAP20DC, CFAP221, CFAP251, CFAP263, CFAP276, CFAP299, CFAP300, CFAP43, CFAP44, CFAP45, CFAP46, CFAP47, CFAP52, CFAP53,
CFAP54, CFAP57, CFAP58, CFAP61, CFAP65, CFAP70, CFAP73, CFAP74, CFAP77, CFAP90, CFAP91, CFAP92, CFAP95, CGB1, CGB2, CGB3, CGB5, CGB7, CGB8, CHCT1, CHD5, CHDH, CHP2, CHRM3, CHRNA4,
CHRNB1, CHST5, CHST6, CHST9, CIBAR2, CITED4, CLBA1, CLCA2, CLCNKA, CLCNKB, CLDN16, CLDN3, CLDN8, CLDN9, CLEC18A, CLEC18B, CLEC18C, CLGN, CLHC1, CLXN, CNGA3, CNGA4, CNIH2, CNKSR1, CNTN5,
COG7, COG8, COL23A1, COL28A1, COL2A1, COL7A1, COQ10A, CORO2A, COX6B2, CPLX2, CRACR2B, CRB1, CRISP2, CRISP3, CROCC, CROCC2, CRYBB2, CRYM, CSMD1, CSPP1, CSTPP1, CT45A1, CT45A10, CT45A2, CT45A3,
CT45A5, CT45A6, CT45A7, CT45A8, CT45A9, CTRB1, CTRB2, CTTNBP2, CTXN1, CWH43, CXXC4, CYB5R2, CYP1A2, CYP2A13, CYP2A6, CYP2A7, CYP2B6, CYP2C18, CYP2C19, CYP2C9, CYP2F1, CYP2F2P, CYP2J2, CYP2S1, CYP2W1,
CYP4F11, CYP4F12, CYP4F2, CYP4F3, CYSRT1, DCAF4, DCAF4L1, DCAF4L2, DCDC2B, DCST1, DCST2, DDN, DEFB125, DEGS2, DENND6B, DEUP1, DGAT2, DIO1, DLEC1, DLK2, DLX3, DLX4, DMC1, DMKN, DMPK,
DMRT2, DMRTA1, DMRTA2, DNAAF1, DNAAF11, DNAAF3, DNAAF4, DNAAF6, DNAAF8, DNAH1, DNAH10, DNAH11, DNAH12, DNAH14, DNAH2, DNAH3, DNAH5, DNAH6, DNAH7, DNAH9, DNAI1, DNAI2, DNAI3, DNAI4, DNAI7,
DNAJA4, DNAJB13, DNAL1, DNALI1, DNER, DOC2A, DOK7, DPF1, DPP6, DPPA3, DQX1, DRC1, DRC10, DRC11, DRC12, DRC2, DRC3, DRC4, DRC5, DRC7, DRC8, DRC9, DRD1, DSCAM, DTHD1,
DTX4, DUOX2, DUSP18, DUSP26, DUSP9, DYDC1, DYDC2, DYNC2H1, DYNC2I2, DYNLRB2, DYNLT4, DYNLT5, DZANK1, DZIP1L, DZIP3, E2F1, E2F7, E2F8, ECT2L, EFCAB10, EFCAB12, EFCAB6, EFHB, EFHC1, EFHC2,
EGFL7, EHF, ELAPOR1, ELAVL4, ELF5, ELFN2, ELL3, ELMO3, ELOVL3, EMC6, ENKD1, ENKUR, ENO4, ENTPD8, EPB41L4B, EPHX2, EPN3, EPO, EPOR, EPS8L2, ERAS, ERBB4, ERICH2, ERICH3, ERICH5,
ERLN, ERN2, ESPN, ESRP1, ESRRG, ETV4, EYA1, EZHIP, F2, FA2H, FAAH, FABP12, FAM161A, FAM181A, FAM184A, FAM216B, FAM221B, FAM227A, FAM47E, FAM47E-STBD1, FAM81B, FANCE, FANK1, FAXC, FBF1,
FBP2, FBXL18, FBXL8, FBXO15, FBXO24, FBXO27, FBXO43, FBXW10, FBXW10B, FCER1A, FER1L5, FER1L6, FFAR4, FGB, FGF10, FGF17, FGFR2, FGFR3, FHAD1, FHOD3, FLACC1, FLT3LG, FNDC11, FOXA1, FOXA3,
FOXE1, FOXI2, FOXJ1, FOXM1, FOXN4, FOXP2, FOXP4, FOXQ1, FRMPD1, FRMPD2, FRMPD2B, FSIP1, FUT2, FUT2BP, FUZ, FYB2, FZD3, GABRB3, GAD1, GALNS, GALNT3, GALR2, GARIN1A, GAS2L2, GBP4,
GBP7, GC, GCGR, GCNT2, GDF9, GDPD1, GDPGP1, GGT6, GHRL, GIPR, GJB4, GJB5, GLB1L2, GLRA2, GLT1D1, GLTPD2, GPA33, GPBAR1, GPD1, GPLD1, GPR160, GPR162, GPR179, GPR37L1, GPR87,
GPRC5C, GPT, GPT2, GRB14, GRHL1, GRHL2, GRID2, GRIN1, GRIN3B, GRM5, GRM6, GRP, GSTA1, GSTA2, GSTA3, GSTA5, GSTO2, GYS2, H1-7, H2AC21, H2BC26, H2BC5, H3C13, H3C14, H3C15,
H4C1, H4C11, H4C12, H4C13, H4C14, H4C15, H4C16, H4C2, H4C3, H4C4, H4C5, H4C6, H4C8, H4C9, HAP1, HCAR2, HCAR3, HCN4, HDHD3, HEPACAM2, HEY2, HGD, HGFAC, HHATL, HHIP,
HKDC1, HMGN5, HNF4G, HOATZ, HOMER2, HOOK2, HPX, HS3ST6, HSD17B13, HSD17B3, HYDIN, HYPK, ICA1L, IDUA, IFNLR1, IFT140, IFT172, IFT38, IFT46, IFT54, IFT80, IFT81, IFT88, IL17RB, IL1A,
IL5RA, ILDR1, INCA1, INPP5E, INPP5J, INSL5, INTU, IQCC, IQCE, IQCH, IRX2, IRX3, IRX5, ITIH2, ITIH4, IZUMO4, JAKMIP2, KATNIP, KCNA1, KCNC3, KCNH3, KCNMB2, KCNRG, KCTD1, KIAA0319,
KIAA1958, KIAA2012, KIF19, KIF21A, KIF24, KIF27, KIF3A, KIF6, KIFC2, KIFC3, KISS1, KLC2, KLHDC7A, KLHDC9, KLHL10, KLHL32, KLK12, KLK13, KLK14, KLKB1, KMT5C, KNCN, KRT15, KRT23, KRT4,
KRT78, KRTAP5-10, KRTAP5-2, KRTAP5-7, KSR1, KSR2, LAMA5, LARGE2, LCA5L, LCAT, LCN12, LCN2, LDHAL6A, LDHAL6B, LDLRAD1, LEKR1, LGALS4, LGI3, LGSN, LHB, LHX9, LIME1, LIPE, LIPH, LKAAEAR1,
LLGL2, LMNTD1, LMNTD2, LMOD2, LMTK1, LPAR3, LRATD1, LRGUK, LRP2BP, LRRC10B, LRRC18, LRRC19, LRRC2, LRRC23, LRRC27, LRRC34, LRRC36, LRRC43, LRRC45, LRRC46, LRRC56, LRRC63, LRRC71, LRRC73, LRRC74B,
LRRC75A, LRRC8E, LRRC9, LRRIQ1, LRRIQ4, LRTOMT, LRWD1, LY6G5C, LYPD6B, MACC1, MAGIX, MAK, MAP3K19, MAP6, MAP7, MAP7D2, MAP9, MAPK10, MAPK15, MAPRE3, MARVELD3, MAT1A, MB, MCCC1, MCEMP1,
MCIDAS, MCMDC2, MDH1B, MECOM, MEIG1, METTL27, MGAT4D, MINDY4, MINK1, MIPOL1, MKRN2OS, MKS1, MLPH, MLXIPL, MMAB, MMACHC, MME, MMP10, MNS1, MOBP, MOK, MORN1, MORN2, MORN3, MORN5,
MRAP2, MROH6, MROH9, MS4A8, MSH5, MSMB, MT-ATP6, MT-ATP8, MT-CO1, MT-CO2, MT-CO3, MT-CYB, MT-ND1, MT-ND2, MT-ND3, MT-ND4, MT-ND4L, MT-ND5, MT-ND6, MTFR2, MTMR11, MTSS2, MTUS2, MUC13, MUC4,
MUC5AC, MUC5B, MVD, MVK, MYB, MYCBPAP, MYCN, MYLK3, MYO10, MYO15A, MYO1A, MYO5C, MYO6, MZF1, NAT1, NAT14, NAT2, NBEA, NDST2, NECAB1, NECAB3, NECTIN4, NEIL1, NEK10, NEK11,
NEK5, NEK8, NEURL3, NHLH1, NHLRC4, NKX2-8, NME5, NME9, NOTUM, NPC1L1, NPEPL1, NPHP1, NPM2, NR1I2, NR2F6, NR6A1, NSUN7, NTN5, NUDT12, NUDT8, NUPR2, NWD1, NXF2, NXF2B, OASL,
ODAD1, ODAD2, ODAD3, ODAD4, ODAM, OLAH, OLFM2, OMG, ONECUT2, OPRL1, OR13A1, OSBPL6, OSCP1, OTX1, OVOL2, PABPC1L, PACRG, PAIP2B, PAK6, PALM3, PANX2, PAQR6, PASK, PAX1, PAX9,
PCARE, PCDH11X, PCDH11Y, PCDH15, PCDHB1, PCLO, PCSK4, PCSK9, PCYT2, PDE4C, PDE6B, PECR, PGGHG, PHEX, PHKG1, PHYHD1, PIDD1, PIERCE1, PIERCE2, PIGQ, PIGR, PIH1D2, PIK3R2, PIP, PIP5KL1,
PITPNM3, PITX1, PKIA, PLA2G3, PLA2G6, PLAC8, PLCH1, PLEKHB1, PLEKHG6, PLEKHS1, PLG, PLIN1, PLIN4, PLIN5, PLPP2, PLPPR3, PLXNB1, PNLDC1, PNPLA6, PNPLA7, PNPO, POF1B, POLD1, PON1, POPDC3,
POU2AF2, POU2AF3, PPARD, PPFIA3, PPIL6, PPOX, PPP1R13B, PPP1R14C, PPP1R16A, PPP1R36, PPP1R3C, PPP1R42, PRAM1, PRICKLE4, PRMT8, PROCA1, PRODH, PROM1, PROM2, PROSER3, PRPF40B, PRR15, PRR18, PRR22, PRR36,
PRR7, PRRT2, PRRT3, PRRT4, PRSS12, PRSS22, PRSS50, PRSS54, PRTG, PSCA, PSG1, PSG3, PSG4, PSG6, PSG7, PSG8, PSG9, PSMC3IP, PTCH2, PTGES3L-AARSD1, PTK6, PTPRT, PXMP4, PYROXD2, PZP,
RAB17, RAB36, RAB3IP, RAB40C, RABL2A, RABL2B, RAC3, RAD51, RAD54L, RAD9A, RADX, RAPGEFL1, RAPSN, RASAL1, RASSF10, RASSF7, RASSF9, RBBP8NL, RBP2, RECQL4, REN, REP15, RETN, RGL3, RGS12,
RGS22, RHBDL1, RHBG, RHOV, RHPN1, RIBC1, RIBC2, RIC3, RIIAD1, RIMS2, RNASE10, RNF183, RNF208, RNF224, RNF32, ROGDI, ROPN1, ROPN1B, ROPN1L, RP1, RPS6KA6, RS1, RSPH1, RSPH10B, RSPH10B2,
RSPH14, RSPH4A, RSPH6A, RSPH9, RUNDC3A, RXFP2, RXFP4, S100A1, S100A14, SAA1, SAA2, SACK1E, SACK1F, SAMD15, SAMD5, SANBR, SARS2, SATB1, SATL1, SAXO2, SAXO6, SCGB1A1, SCGB3A2, SCGN, SCN11A,
SCN9A, SCUBE3, SCX, SDR42E2, SEC14L3, SEC14L4, SEC14L5, SELENBP1, SEMA3E, SENP3, SERPINA6, SERPINB13, SERPINB3, SERPINB4, SERPINB5, SERPINI2, SFTPC, SGCG, SGSM2, SH3GL3, SH3RF2, SHH, SHISA2, SIAH3, SIGIRR,
SIX1, SIX4, SLC11A1, SLC12A9, SLC13A4, SLC16A11, SLC22A4, SLC23A1, SLC25A10, SLC25A16, SLC26A4, SLC26A5, SLC26A6, SLC26A8, SLC27A2, SLC27A6, SLC28A2, SLC29A2, SLC29A4, SLC34A3, SLC35G3, SLC35G4, SLC35G5, SLC35G6, SLC37A1,
SLC38A3, SLC3A1, SLC44A4, SLC4A11, SLC4A8, SLC51B, SLC52A1, SLC52A2, SLC5A2, SLC5A7, SLC68A1, SLC6A13, SLC6A16, SLC6A20, SLC6A3, SLC6A9, SLC8A2, SLC9A5, SLC9C1, SLFN11, SLFN13, SLIT1, SLITRK6, SMAGP, SMIM22,
SMIM5, SNAPC4, SNTN, SORCS2, SOWAHA, SOX12, SOX2, SOX9, SP5, SPA17, SPACA4, SPACA9, SPAG1, SPAG16, SPAG17, SPAG6, SPAG8, SPATA17, SPATA18, SPATA21, SPATA4, SPATA6L, SPC25, SPDEF, SPEF1,
SPEF2, SPHKAP, SPIRE2, SPNS1, SPOCD1, SPOCK3, SPPL2B, SPSB2, SPTBN5, SPX, SRCIN1, SRD5A2, SREBF1, SRGAP3, SRRM4, SSC4D, ST6GALNAC1, ST6GALNAC2, STAC, STAR, STARD10, STIL, STIMATE, STK11IP, STK33,
STK36, STMND1, STOML3, STOX1, STOX2, STPG1, STRBP, STX19, SULT1A1, SULT1A2, SULT1A3, SULT1A4, SUSD4, SVIL, SVOPL, SYDE2, SYNDIG1L, SYNE4, SYNGAP1, SYT17, SYT5, SYT8, SYTL1, TAS1R1, TAT,
TBX6, TCEA3, TCF24, TCP11, TCTN2, TDRP, TEDC2, TEDDM1, TEKT1, TEKT2, TEKT4, TENM2, TEX26, TEX9, TFAP2E, TFF3, TGFBR3L, TGM3, TIGD4, TIPE1, TJP3, TLCD1, TLCD2, TLCD3B, TLCD4,
TLE6, TM7SF2, TMC2, TMC4, TMC5, TMCO2, TMCO5A, TMEM120B, TMEM184A, TMEM190, TMEM212, TMEM231, TMEM232, TMEM45B, TMEM67, TMEM74B, TMEM94, TMPRSS11D, TMPRSS4, TMPRSS7, TMPRSS9, TNIK, TNNI2, TNNI3, TNNT2,
TNNT3, TOGARAM2, TOM1L1, TOMT, TONSL, TOX3, TP73, TPH2, TPPP3, TRAPPC5, TRHDE, TRIM17, TRIM2, TRIM45, TRIM50, TRIP13, TRPM5, TRPV1, TRPV4, TSEN2, TSGA10, TSNAXIP1, TSPAN1, TSPOAP1, TST,
TTC16, TTC21A, TTC21B, TTC23L, TTC29, TTC34, TTC39A, TTC6, TTLL10, TTLL6, TTLL7, TTLL9, TTN, TTYH1, TULP2, TYMS, UBE3D, UBXN10, UBXN11, UCN2, UGT1A1, UNC13D, UPP2, UROC1, USP43,
VILL, VSTM2L, VTCN1, VWA3A, VWA3B, VWA5B2, VWA7, WASH2P, WASH3P, WASH4P, WASH6P, WASHC1, WBP1, WDR31, WDR38, WDR49, WDR54, WDR90, WDR93, WDR97, WFDC10A, WFDC10B, WFIKKN1, WIF1, WNK2,
WNT7B, WRAP53, XK, YJEFN3, ZAN, ZBBX, ZBTB18, ZC2HC1A, ZCWPW1, ZDHHC1, ZDHHC11, ZDHHC11B, ZFHX2, ZFP3, ZMAT1, ZMYND10, ZMYND12, ZNF107, ZNF117, ZNF208, ZNF296, ZNF365, ZNF444, ZNF454, ZNF473,
ZNF474, ZNF490, ZNF595, ZNF708, ZNF716, ZNF718, ZNF726, ZNF728, ZNF729, ZNF732, ZNF750, ZNF90, ZNF91, ZNF99, ZSCAN4, ZYG11A

Study: PMC8210851
